Organism: Homo sapiens
Source: TargetScan Human 7.2
Method: predicted from conserved seed matches in 3' UTRs; 8mer sites are usually the strongest, then 7mer-m8 and 7mer-A1

Predicted targets whose best site is 7mer-a1 (322):
MYO9A, PHOX2B, TPD52, CSNK1A1, WIPI2, ENSG00000273217, ESCO1, PRKCA, AMOTL2, TENT4B, RBX1, PRICKLE2, NETO1, ZC3H15, SWT1, GALNT4, PRELID3B, PRUNE1, FGF7, KDM2B, PTPRA, GPR180, SMIM14, MANSC1, DBI,
ROCK2, RAB2A, DMD, ZNF507, DYRK2, CRTAP, PGK1, ZFYVE9, ACO1, NSG2, SLC44A1, PAK2, GRIN2B, SHMT2, PCDH8, SYT11, ZNF518B, HIF1A, CBX2, DRP2, RRAGD, LLGL1, RFFL, ENSG00000267618, TRIM13,
LRIF1, SEC16B, NMT2, IMPACT, MGAT5, MLLT1, ZNF281, SDC2, PRKAR1A, TMEM11, CCDC149, CNTN2, MYT1, FLJ20373, LHX6, CHD7, NRXN2, FRMPD4, EIF4E3, RAP1A, SAMD4B, NEBL, CDC37L1, RPS6KA3, BTG1,
METAP2, USP30, HMGB1, RAB10, PIAS2, HMGCS1, KLF10, TM9SF3, LRRTM3, XIAP, HSP90AA1, APC, JADE2, GTF2B, GATA6, FRMD4B, GPR3, GAB1, RASA1, ACVR2B, EMP2, SALL4, RAB11B, ANKRD40, PHF1,
SLU7, PAPLN, LRRC57, MSX1, ZNRF2, UBE2W, ANXA11, SNN, CREBBP, EHF, ASPNAT, NWD2, MIEF1, RNF114, NSUN5, ARIH1, ANKRD33B, PEX13, PTPRG, POC1B-GALNT4, MAPRE2, USP38, THSD4, SDK1, SART3,
SLC25A26, SLC14A1, TSC22D2, DIDO1, SEC23IP, CDH2, MMP14, HSPA4L, ARC, RNF150, INTS9, KLHL15, SAV1, NAB2, QSOX1, KANSL1, CXXC1, MACROD2, ZNF280B, RNF138, PDE8B, POLDIP3, LLPH, RAPGEF6, NUP155,
E2F3, CEBPZOS, TRAF7, GALNT1, BCAP29, NMNAT3, CYLD, SLC35A3, GDF11, FXR1, VCL, CKAP4, FSBP, PTP4A1, PPP2CA, FGFRL1, CYP26B1, TMEM273, CDK1, CCAR1, VAT1L, LCLAT1, A1CF, IL13RA1, FAM43A,
FZD8, SORCS1, PSMA5, PLEKHG2, GZF1, YME1L1, MIPOL1, CABCOCO1, CCDC88A, SCAMP4, SKAP2, EEA1, CALML4, CEP85, PAG1, NKAP, PLXNA4, SNX29, ZNF638, DLGAP2, PORCN, NCOA3, XPR1, CNKSR3, PLAGL2,
LHFPL2, NPTXR, ETV3, BCL2L1, IVD, SOX13, CBX5, ZNF532, TMEM132C, ZNF703, PLXNA2, SHANK2, G3BP1, ARHGEF12, NIPAL3, ELK4, FTO, SHTN1, DYRK3, C1QTNF3, PTPRF, IRF2BP2, MFF, PSMD5, ZNF236,
TM9SF2, AP4E1, ZBTB21, ACSL6, CYB5R4, IP6K3, TTC21B, SESN3, CPNE2, STX7, SGCE, BEND4, ABHD2, PPARGC1B, SLC37A1, CEP57, CRLS1, PLRG1, GMPS, ZNF366, COPS7B, PPP1R9A, FBXO42, TRERF1, PHF19,
DPP10, HMGCR, PTAR1, TMEM50B, MED14, SMYD4, RBM28, KCNQ4, ANKS1A, NRK, MCF2L, SMURF1, ATP6V1C1, RALBP1, SLC16A10, WDR13, CLMN, THOC1, CDYL2, CELSR3, EIF5A, RALGPS1, PCGF5, CDCA2, SNX9,
SLIT1, BZW1, NOTCH1, CLSTN2, USP46, ERBB4, EZR, BAZ2B, SP2, AASS, CNOT2, TXNRD1, ENSG00000260007, AEBP2, SKI, KLF7, SLC26A4, CCDC92, MSI1, ZNF207, DSTN, IL5RA, CISD2, ZCCHC14, CLASP1,
KREMEN1, FADS1, THSD7A, KDM4A, KIRREL1, ZFAND4, MAP3K2, MANEA, RAP1GAP2, TNFAIP8, NKAPD1, RBM12, TBC1D30, POLR1C, PSMD2, CLDN18, AGFG1, CDH1, FAM241A, KIAA1549L, NDC1, BLTP3B

Predicted targets whose best site is 7mer-m8 (374):
RHEB, PPP1CB, ABCA2, TTC4, PTK7, SLF1, SIX1, PHF8, XYLT1, HTR2C, CELF1, RORB, PDCD10, CDC73, FAM216A, HSPA13, NFYB, ATP2B2, PPP6C, REV1, MMGT1, SLC35F1, SHISA6, LHX4, HP1BP3,
SIK2, RGPD6, NR6A1, NUFIP2, RHOQ, HYCC2, PDE3A, ARK2N, DPF1, CAPN6, CCDC30, RSKR, PPP2R2C, GABPB2, BRWD3, GTPBP10, ZBTB18, RBM20, ARFGEF2, MINAR1, GCC2, NCOA1, CFAP44, CHSY3, TAF1,
ETS1, UBAP1, SP1, ERO1A, PTCHD1, ROCK1, NKRF, HIPK1, ELAVL3, R3HDM2, SSX2IP, KMT2D, BCLAF1, ELOVL7, NSUN3, LRRK1, YTHDC1, COQ7, MORF4L1, HSPA4, UBN2, CISD3, ETFBKMT, ARHGEF17, SHH,
MAML3, PLEKHH3, GBX2, HNRNPU, SENP2, THRB, DUSP1, HOXB2, ZNF148, POU3F2, PGR, CFAP298, COX7A2L, CD164, ZBTB20, TWF1, RCOR1, CDC6, OTUD7B, FOSL2, C6orf62, HGF, PCDH1, SHISA9, TANC2,
ATP7A, TMEM183A, DNMT3A, FUBP1, GABRQ, INSIG1, ASXL3, RAVER2, CAMK2G, PNRC1, SMAD9, RBM27, DEDD, MAML2, ROBO1, RHBDL3, IMMT, MAMDC4, FGD6, CCNT2, PRKX, GAD2, DGAT2L6, ANAPC1, MIDN,
RBFOX2, ENAH, SH2D2A, NACC2, SPICE1, MVB12B, CPSF6, ADGRB3, ACTR1A, MIA3, RIMKLB, HNRNPF, KCNJ6, TUBB, GPR37L1, GTPBP1, LPCAT3, ZFP64, MAFK, HOXC8, SEPTIN7, PYGO1, TSC22D3, SMNDC1, DNAJC14,
RYBP, CBL, BARX2, TENM2, PI15, CDC42EP4, SRSF10, LUC7L3, JOSD1, ITPRIP, SUPT16H, SP3, XKR4, SNRPB, MARCHF7, ZFHX4, NFIB, PHF7, KLHL38, SMOC1, ARHGAP44, ADAT2, SNRPF, DSEL, GRAMD4,
C9orf47, ANP32B, SOX5, C4orf54, CNR1, SNRPB2, ZFX, CDC34, KLF13, PHF21A, RGPD4, YTHDF3, BRMS1L, NKX2-1, BTF3L4, PLCXD3, ATP8A1, IRS1, RIMS4, CLYBL, IREB2, SCN8A, DCPH1, TSKU, EMSY,
NRXN3, PITPNM3, NKX6-1, MCMBP, TCERG1, FOXG1, FOXK2, SMURF2, ELAVL1, SMIM7, CADM1, UBN1, PDE7A, MTCL3, DCLRE1B, ZNF831, HNRNPUL2, SSR1, STRBP, CDK6, MOB3B, BMP7, P3H1, AJAP1, AMOT,
MTMR12, SEC31B, DGKH, AAK1, SYT6, BRD4, EPOP, ASB7, GLCCI1, SCD, TRAPPC10, KCTD16, YTHDC2, KCNN3, GSE1, PAK3, DAG1, TMT1A, MLYCD, NEXMIF, SLC35B4, CPNE4, EMC7, F11R, NAP1L1,
NPFFR1, PDCL, RAPGEF1, IGF2BP1, KCMF1, TNRC18, MYLK, SZRD1, UBE2N, ACTR3, LONRF3, IRF2BPL, NAALADL2, ACVR1B, AC005726.1, PCLAF, OSBPL8, FBXO11, CEP63, BDNF, DCTN3, MBNL2, PER2, RBPMS2, MPRIP,
SRSF1, LRTM2, INTU, SLAIN2, ZNF280C, MTF2, RPGRIP1L, NUCKS1, KDM5B, SEL1L, SLC8A1, P4HA2, FAAP24, DDHD2, ZMYM3, REPS1, PAFAH1B2, NUP37, LARGE1, RASAL2, TBX15, RUNX3, SLC7A14, SLF2, CLOCK,
MAPK6, CNBP, ZNF609, AP3M1, BHLHE41, FBXO28, SPAST, ACTC1, CYTH1, LDLRAD3, TNIK, ZNF827, U2SURP, NHLH2, TM4SF1, RNF8, THBS2, MYO10, CREBZF, THAP11, STIMATE, AL352984.1, C2CD4C, ZBTB10, ITGB5,
TMEM127, MARCKS, RGS17, DNAJC30, DYRK1A, CBFA2T2, GAN, TMEM43, HSDL2, UAP1, ARMCX3, TMEM65, EPC2, GLIS3, APPBP2, FBXO46, SPARC, ZSWIM6, STRN, CEP85L, GMFB, RCN2, ST8SIA2, TENM1, CTBP2,
UBE2Z, TEX261, UHMK1, FGF10, STAG2, TNC, HOXC11, TNFRSF1B, ABCE1, SH3PXD2A, POU2F1, S1PR1, TIMP2, ZMAT3, TMED2, MBTD1, SLC25A32, PAQR9, TTPAL, STOX2, E2F2, EPHB2, RPRD1A, UBE4A

Predicted targets whose best site is 8mer (175):
ABTB3 ACTR10 AGO4 ANKRD13C ANKRD7 AP1G1 ARHGAP20 ARID5B ASB5 ATP8A2 ATRN B3GAT1 BMI1 BRINP1 BTBD9 BUB1 C1orf21 C2orf15 CACNA2D1 CAND1 CAST CBX4 CCDC144A CDCA7 CELF2
CEP128 CEP43 CHD6 CLCN6 CMC1 CMTM8 COMMD3-BMI1 CTNND2 CYB5B DAB1 DACT1 DDIT4 DDX3X DDX3Y DHX40 DICER1 DIS3 DORIP1 DPP8 EFCAB14 ELAPOR1 FAM187A FAM199X FAM217B FEM1C
FKBP5 FNBP1 FRA10AC1 GABBR2 GABRA1 GAS1 GFI1 GJA9 GPD1 GPR158 GPR22 GPR63 GRK3 GRSF1 HCFC2 HNRNPH1 HNRNPH2 HOXC9 HSPA5 IGF1 ILF3 IPCEF1 ISCA2 ITM2B JADE1
JAG2 JDP2 KAT2B KLF5 KLHDC10 KLHL11 KLHL5 KPNA2 LDLRAD4 LHX2 LHX9 LINC02872 MAOA MAPK10 MBLAC2 MFHAS1 MGAT2 MID2 MINDY2 MINK1 MYCBP NABP1 NEGR1 NETO2 NFAT5
NPAS3 NTNG1 NYAP2 ONECUT1 ONECUT2 OTUD4 PCDH10 PDLIM5 PEG3 PLCL1 POU3F1 PRICKLE1 PRKAA2 PRR7 PRRC2A PSMC6 PSME3 PTEN PTPRJ QSER1 RAD18 RAN RASD2 RBM8A RCAN3
RELCH RFX4 RICTOR RPL36A-HNRNPH2 S1PR3 SAMD4A SATB1 SENP5 SENP6 SEPTIN11 SETD9 SKIDA1 SLITRK4 SMTNL2 SNAP25 SNX22 SOX1 SRSF5 ST18 TCF4 TESC TGFB2 TIMP4 TMED9 TNFRSF21
TPH1 UBA6 UBE2Q1 UNC13C USP32 VEZF1 VGLL4 VIRMA VPS13D WASHC4 WDTC1 WNK1 YPEL2 ZBTB14 ZBTB37 ZBTB47 ZCCHC8 ZFAND3 ZFAND5 ZNF292 ZNF319 ZNF503 ZNF516 ZNF697 ZRANB2

microRNA family: miR-495-3p
